Organism: Homo sapiens
Source: Enrichr library Enrichr Users Contributed Lists 2020
Set type: gene lists contributed by users
Resource: https://maayanlab.cloud/Enrichr

Genes (117):
ABCC8, ABCD3, ACTA1, AIG1, ALDOA, AP2A1, AP2A2, ATP1A1, ATP2A1, BAZ1B, BUB3, C1QBP, CAD, CAPRIN1, CCDC6, CCT2, CCT8, CD55, CD59, CENPN, CNTN5, CWH43, DDX3Y, DLGAP5, DNAH7,
DSTN, EFHD2, EPHA2, EWSR1, FABP5, FABP5P3, FAT4, FLNA, FUS, FZD3, GDA, GNAI3, GNB2, GTF3C1, HNRNPD, HNRNPK, HNRNPU, INTS10, INTS7, ISOC1, KCNT2, KIF20B, KPNA2, L1CAM, LDHA,
LGALS1, LIMA1, LIMCH1, LMNA, LMO7, LRPPRC, LRRC59, LYN, MAGEB1, MAGEB2, MAGEB4, MAT2B, MBOAT1, MCM3, MEGF6, MGST1, MPRIP, MYL12A, MYL12B, NONO, NUFIP2, NUP153, NUP50, ORC2, PCBP1,
PHIP, PHLPP1, PLCD3, PLEC, PLK1, PPA2, PPIE, PPP2R2A, PSMD11, PTPRD, RIC8B, RPL10A, RPL18, RPL23A, RPL30, RPN2, RPS10, RPS4X, SBSN, SF3B2, SFN, SHROOM2, SLC25A3, SLC25A5, SLC27A2,
SLC35E1, SORCS3, SOS2, SPTAN1, SRPRB, SRRM2, SSBP1, TCP1, TMEM33, TPM4, TWF1, YBX1, YES1, YWHAG, YWHAQ, YWHAZ, ZBTB11

Gene set: Interattori Da Ms
